Set: RPARP-AS1
Species: Homo sapiens
Database: Enrichr library lncHUB lncRNA Co-Expression
Set type: genes whose expression correlates most with the named gene across public RNA-seq samples
Resource: https://amp.pharm.mssm.edu/lnchub/

Genes (100):
PPP1R7 MFSD6L RPL12 ZNF19 DRC11 CCDC187 NAB2 RAB11B TG PRSS45P THYN1 ISCA2 RGL3 SNX22 TSHR DHRS3 NUDT16L1 SFTA3 FANK1 SYF2 INO80B-WBP1 PIN4 TMEM80 CLBA1 DALRD3
NOD1 TSTD1 SMIM1 POLL FRMD3 ATP5IF1 RPL24 SERGEF SNX1 LONRF2 LMO3 AP1M2 C10orf95 TCTN3 KLHL14 RXRG GAL3ST3 SLC25A38 MORN1 TADA3 SYNE4 FBXW4 HHEX CITED1 ABHD14A
RTL4 PLPP3 ZBED2 TRPC5 DTX4 RAPGEF3 TCERG1L NPC2 ARMCX6 NOXA1 S100A13 TMEM234 KLHDC9 ARMCX3 MRPL43 ECRG4 B9D1 SNX5 KIF9 WBP1 CNNM2 FSCN2 CRYGN S100A5 TMEM42
ST3GAL5 DAPK2 LCN12 ARMCX2 SVIP FAM47E ATP13A4 CTSB SLC17A5 MUC15 DNAJC4 WDR86 EPOR RPL15 CCDC24 LRP5L COQ4 PDE5A NKX2-1 PAX8 SLC25A29 APLP2 TMEM243 PPP1R21 DCSTAMP
